Disease: liposarcoma
Species: Mus musculus
Database: Alliance of Genome Resources disease annotations
Description: A connective tissue cancer that arises in fat cells in deep soft tissue retroperitoneum and the extremities.
Identifier: DOID:3382
Synonyms: lipomatous cancer; liposarcomas; malignant lipomatous tumor; malignant tumor of Adipose tissue
Parent terms: is a sarcoma; is a connective tissue cancer; is a Adipose Tissue Neoplasms
Child terms with annotated genes: myxoid liposarcoma (1)
Evidence codes: IEA electronic annotation; TAS traceable author statement

Associated genes (3):
- Fus (fused in sarcoma): implicated via orthology, IEA based on FUS (Hsa)
- Mir155 (microRNA 155): marker via orthology, IEA based on MIR155 (Hsa)
- Il22 (interleukin 22): implicated, TAS (Tg(Fabp4-Il22)#Ychn) PMID:21897855

Further genes annotated to more specific terms (1):
- Ddit3 (DNA-damage inducible transcript 3)
